Organism: Mus musculus (genes given as human orthologs)
Source: Harmonizome dataset MPO Gene-Phenotype Associations
Set type: phenotype
Association: gene-phenotype associations from phenotyping studies of knockout mice
Measurement: association by various assays depending on phenotype

Genes (10):
- ALDH1A2 (aldehyde dehydrogenase 1 family member A2)
- CHRD (chordin)
- EYA1 (EYA transcriptional coactivator and phosphatase 1)
- FOXN1 (forkhead box N1)
- HOXA3 (homeobox A3)
- KAT6A (lysine acetyltransferase 6A)
- PAX9 (paired box 9)
- SIX1 (SIX homeobox 1)
- TBX1 (T-box transcription factor 1)
- VEGFA (vascular endothelial growth factor A)

Gene set: athymia
absence of the primary lymphoid organ (Mammalian Phenotype Ontology, MP_0000705)
Link: http://www.informatics.jax.org/searches/Phat.cgi?id=MP:0000705
